GO term: helper T cell extravasation
Species: Rattus norvegicus
Database: Gene Ontology annotations
Description: The migration of a helper T cell from the blood vessels into the surrounding tissue. A helper T-cell is an effector T cell that provides help in the form of secreted cytokines to other immune cells.
Identifier: GO:0035684
Synonyms: helper T-cell extravasation; T-helper cell extravasation
Parent terms: is a T cell extravasation
Child terms with annotated genes: helper T cell diapedesis (3); T-helper 1 cell extravasation (1)
Aspect: biological process
Evidence codes: IEA electronic annotation; ISO sequence orthology

Genes annotated directly (1):
- Ccl2 (C-C motif chemokine ligand 2): involved in, IEA; ISO

Further genes annotated to more specific terms (3):
Ccl5, Crkl, Crk
